Compounds and their targets, Probes & Drugs
Organism: Homo sapiens

PROTIRELIN: THRB (biochemical pActivity 6.3)
PD226467: THRB (biochemical pActivity 6.35)
PD070728: THRB (biochemical pActivity 6.35); FFP (biochemical pActivity 4.15)
WAY-328182: THRB (biochemical pActivity 6.55)
PD233715: THRB (biochemical pActivity 6.55)
PD180888: THRB (biochemical pActivity 6.64); THRA (biochemical pActivity 6.17)
PD227752: THRB (biochemical pActivity 6.7); MAPT (biochemical pActivity 4.45)
PD229957: THRB (biochemical pActivity 6.8)
PD231627: THRB (biochemical pActivity 6.8); MAPT (biochemical pActivity 5.2)
PD229051: THRB (biochemical pActivity 6.85)
PD227931: THRB (biochemical pActivity 6.9)
PD228447: THRB (biochemical pActivity 6.9)
PD233114: THRB (biochemical pActivity 6.95)
PD228579: THRB (biochemical pActivity 7.0)
PD231478: THRB (biochemical pActivity 7.05)
PD232248: THRB (biochemical pActivity 7.05)
DIMETHENAMID: THRB (biochemical pActivity 7.05)
PD229676: THRB (biochemical pActivity 7.05); MAPT (biochemical pActivity 4.95)
PD232294: THRB (biochemical pActivity 7.05); MAPT (biochemical pActivity 5.75)
NH 3: THRB (biochemical pActivity 7.05); THRA (biochemical pActivity 6.48)
PD229532: THRB (biochemical pActivity 7.1)
PD227801: THRB (biochemical pActivity 7.1); LMNA (biochemical pActivity 4.7)
PD231930: THRB (biochemical pActivity 7.1); MAPT (biochemical pActivity 6.0); TP53 (biochemical pActivity 5.05)
PD228096: THRB (biochemical pActivity 7.15)
PD230701: THRB (biochemical pActivity 7.15)
PD228464: THRB (biochemical pActivity 7.15); LMNA (biochemical pActivity 5.2); TP53 (biochemical pActivity 5.9)
PD228855: THRB (biochemical pActivity 7.15); MAPT (biochemical pActivity 4.85); TGR (biochemical pActivity 4.4)
PD039962: THRB (biochemical pActivity 7.2)
PD230919: THRB (biochemical pActivity 7.2)
PD226477: THRB (biochemical pActivity 7.3)
WAY-625905: THRB (biochemical pActivity 7.3); HPGD (biochemical pActivity 4.6); AMPC (biochemical pActivity 4.5)
PD231480: THRB (biochemical pActivity 7.3); MAPT (biochemical pActivity 5.15); FBA (biochemical pActivity 4.45)
PD226942: THRB (biochemical pActivity 7.35)
PD230012: THRB (biochemical pActivity 7.4)
PD230664: THRB (biochemical pActivity 7.4)
PD230738: THRB (biochemical pActivity 7.4)
PD231538: THRB (biochemical pActivity 7.4)
PD227849: THRB (biochemical pActivity 7.45)
PD230240: THRB (biochemical pActivity 7.45)
PD230366: THRB (biochemical pActivity 7.45)
